# Satb2 (special AT-rich sequence binding protein 2)

Organism: Mus musculus
Source: TransmiR v3, ChIP-seq

Level 1: binding at a predicted promoter (2):
- mmu-mir-6236
- mmu-mir-101c

Level 2: binding at a promoter supported by high-throughput data (2):
- mmu-mir-6399
- mmu-mir-6948
